small intestine hemorrhage
Mus musculus, Mouse Genome Informatics, Mammalian Phenotype annotations of single-gene genotypes

bleeding into any segment of the small intestine

Identifier: MP:0031155
Synonyms: small intestinal bleeding; small intestinal haemorrhage; small intestinal hemorrhage; small intestine bleeding; small intestine haemorrhage
Parent terms: is a intestinal hemorrhage

Genes whose perturbation gives this phenotype (2):
- Cxcr4 (C-X-C motif chemokine receptor 4): Cxcr4<tm1Tng>/Cxcr4<tm1Tng> PMID:9634237
- Vipr1 (vasoactive intestinal peptide receptor 1): Vipr1<tm1Msod>/Vipr1<tm1Msod> PMID:21697765
